congenital myopathy 29
Rattus norvegicus, Rat Genome Database disease ontology annotations

A congenital myopathy characterized by hypotonia, distal joint contractures, and early respiratory and feeding difficulties that has material basis in homozygous or compound heterozygous mutation in the dystonin gene on chromosome 6p12.

Identifier: DOID:0061260
Synonyms: congenital myopathy 28 with contractures; congenital myopathy 29 with contractures
Parent terms: is a autosomal recessive disease; is a congenital myopathy
Evidence codes: ISO sequence orthology

Genes annotated directly (1):
- Dst (dystonin): ISO from ClinVar; ISO from OMIM
